Carnitine metabolism
Homo sapiens, PANTHER Pathway, Enrichment Map gene sets

Identifier: P02733

Genes (1):
SUGCT
